Organism: Escherichia coli K-12
Source: Gene Ontology annotations
Aspect: biological process
Evidence codes: IBA biological aspect of ancestor; IDA direct assay

Genes annotated directly (1):
- cca: involved in, IDA PMID:22076379; IBA

GO term: tRNA surveillance
The set of processes involved in identifying and degrading defective or aberrant tRNAs.
Identifier: GO:0106354
Parent terms: is a tRNA decay; is a RNA surveillance
